Gene set: Heart - Left Ventricle Female 70-79
Species: Homo sapiens
Database: Enrichr library GTEx Tissues V8 2023
Set type: genes expressed above or below average in a tissue or tissue sample
Resource: https://gtexportal.org/home/

Up-regulated or higher (66):
- TMEM182 (transmembrane protein 182)
- FHOD3 (formin homology 2 domain containing 3)
- CPT1B (carnitine palmitoyltransferase 1B)
- SLC41A1 (solute carrier family 41 member 1)
- GJA3 (gap junction protein alpha 3)
- FITM2 (fat storage inducing transmembrane protein 2)
- MYZAP (myocardial zonula adherens protein)
- SGCG (sarcoglycan gamma)
- HHATL (hedgehog acyltransferase like)
- KLHL31 (kelch like family member 31)
- PLN (phospholamban)
- DECR1 (2,4-dienoyl-CoA reductase 1)
- MPC1 (mitochondrial pyruvate carrier 1)
- SCN5A (sodium voltage-gated channel alpha subunit 5)
- KCNJ8 (potassium inwardly rectifying channel subfamily J member 8)
- COX5A (cytochrome c oxidase subunit 5A)
- TCF15 (transcription factor 15)
- TCF24 (transcription factor 24)
- CKMT2 (creatine kinase, mitochondrial 2)
- FGF12 (fibroblast growth factor 12)
- TECRL (trans-2,3-enoyl-CoA reductase like)
- NKX2-5 (NK2 homeobox 5)
- SLC25A4 (solute carrier family 25 member 4)
- MYL3 (myosin light chain 3)
- MYH7B (myosin heavy chain 7B)
- MLYCD (malonyl-CoA decarboxylase)
- TNNI3 (troponin I3, cardiac type)
- MYLK3 (myosin light chain kinase 3)
- NEBL (nebulette)
- PDE3A (phosphodiesterase 3A)
- CCDC141 (coiled-coil domain containing 141)
- RYR2 (ryanodine receptor 2)
- MYOZ2 (myozenin 2)
- MYBPC3 (myosin binding protein C3)
- HSPB3 (heat shock protein family B (small) member 3)
- PDE1C (phosphodiesterase 1C)
- POPDC2 (popeye domain cAMP effector 2)
- SMYD2 (SET and MYND domain containing 2)
- CHCHD10 (coiled-coil-helix-coiled-coil-helix domain containing 10)
- TNNI3K (TNNI3 interacting kinase)
- ASB11 (ankyrin repeat and SOCS box containing 11)
- FHL2 (four and a half LIM domains 2)
- COQ10A (coenzyme Q10A)
- HRC (histidine rich calcium binding protein)
- TNNT2 (troponin T2, cardiac type)
- MYH7 (myosin heavy chain 7)
- MYOM2 (myomesin 2)
- RD3L (RD3 like)
- TENM2 (teneurin transmembrane protein 2)
- FGF18 (fibroblast growth factor 18)
- HSPB7 (heat shock protein family B (small) member 7)
- SLC8A1 (solute carrier family 8 member A1)
- FABP3 (fatty acid binding protein 3)
- COX6A2 (cytochrome c oxidase subunit 6A2)
- SLC4A3 (solute carrier family 4 member 3)
- NDUFAB1 (NADH:ubiquinone oxidoreductase subunit AB1)
- NDUFA1 (NADH:ubiquinone oxidoreductase subunit A1)
- GOT1 (glutamic-oxaloacetic transaminase 1)
- CORIN (corin, serine peptidase)
- SLC16A7 (solute carrier family 16 member 7)
- CDH2 (cadherin 2)
- NMRK2 (nicotinamide riboside kinase 2)
- SDHA (succinate dehydrogenase complex flavoprotein subunit A)
- PKP2 (plakophilin 2)
- LSMEM2 (leucine rich single-pass membrane protein 2)
- SMCO1 (single-pass membrane protein with coiled-coil domains 1)
